Gene class: Tissue expression cluster 81: Squamous epithelium - Keratinization
Species: Homo sapiens
Database: Human Protein Atlas

Genes (260):
A2ML1, AC145212.1, ADH7, ALDH3A1, ALDH3B2, ALOX12, ALOX15B, ANKRD37, ANXA1, ANXA8, AQP3, ARHGAP27, ARL4D, ATG9B, ATP12A, BARX2, BMAL2, C15orf62, C6orf132, CALML3, CAPN1, CAPN14, CAPNS1, CARD14, CASTOR1,
CBR3, CCDC120, CERS3, CIMAP2, CLCA2, CLDN17, CLIC3, CNFN, CRABP2, CRCT1, CRNN, CRYBG2, CSTA, CSTB, CYSRT1, DBNL, DEFB103A, DEFB4A, DEFB4B, DKK4, DNAJB1, DSG3, DTX2, DUOXA1, DUSP7,
DYNAP, DYNLL1, ECM1, EDAR, EMP1, ENDOU, ENSG00000282988, ENSG00000289700, EPGN, EPHA2, EPHX3, EPS8L1, ERO1A, EVPL, EVPLL, EXOC1, FABP5, FAM25A, FGFBP1, FRMD4B, FRMD6, FZD10, GBP6, GIPC1, GJB2,
GJB5, GJB6, GLTP, GNA15, GOLGA6L9, GPR78, GPR87, GRHL1, GRHL3, GRPEL2, GSDMC, H2BC7, HCAR2, HEPHL1, HES2, HILPDA, HPSE, HSPB1, IER3, IFNE, IGFL1, IL12A, IL18, IL1A, IL1RN,
IL36A, IPPK, ITGA2, IVL, JUP, KATNBL1, KCNK6, KCTD11, KLK10, KLK12, KLK13, KLK8, KMT5A, KRT13, KRT15, KRT16, KRT24, KRT4, KRT5, KRT6A, KRT6B, KRT6C, KRT78, LAD1, LCE3D,
LCE3E, LCN1, LY6D, LYPD2, LYPD3, MAB21L4, MAL, MAST4, MAX, METTL8, MPZL3, MROH6, MUC21, MUC22, N4BP3, NAA20, NAGK, NCCRP1, NCK1, NECTIN1, NECTIN4, NMU, NOD2, NT5C2, PADI1,
PAX9, PGM2, PHACTR4, PHLDB3, PI3, PINX1, PITX1, PKP3, PLA2G3, PLD2, PLEKHM1, PLEKHN1, PPARD, PPL, PRSS22, PRSS27, RAB11A, RAB38, RABGGTA, RAET1E, RAET1G, RAET1L, RARG, RCC2, REEP4,
RELCH, RHBDL2, RHCG, RHOV, RNASE7, RNF222, RNF223, RNF224, RNF225, RNF229, S100A11, S100A14, S100A16, S100A2, S100A7, S100A7A, SACK1A, SCEL, SDR16C5, SEMA3F, SERPINB11, SERPINB13, SERPINB2, SERPINB3, SERPINB4,
SERPINB5, SFN, SH3GL1, SLC37A2, SLC61A1, SLURP1, SLURP2, SNX31, SOX15, SPINK5, SPINK7, SPRR1A, SPRR1B, SPRR2A, SPRR2B, SPRR2D, SPRR2E, SPRR2F, SPRR3, STN1, SULT2B1, SUSD4, TACSTD2, TBC1D10A, TBX6,
TCAF2, TCF19, TENT5B, TGM1, TGM3, TMEM40, TMEM79, TMPRSS11A, TMPRSS11B, TMPRSS11D, TMPRSS11E, TMPRSS11F, TNFSF9, TPRG1, TRIM16, TRIM29, TTC22, TTC9, TUBD1, UGT1A7, ULBP2, UNC5B, UPK3BL1, UPK3BL2, UPP1,
USH1G, VSIG10L, WASF2, ZBTB5, ZBTB7C, ZDHHC13, ZNF185, ZNF426, ZNF750, ZSWIM4
